Organism: Schizosaccharomyces pombe
Source: PomBase single-locus phenotype annotations (part 2 of 3)

Genes whose perturbation gives this phenotype, continued:
- mdm31: mdm31delta (deletion, cell growth assay) PMID:37787768
- med6: med6delta (deletion, cell growth assay) PMID:37787768
- mei2: mei2delta (deletion, cell growth assay) PMID:37787768
- mep33: mep33delta (deletion, cell growth assay) PMID:37787768
- met17: met17delta (deletion, cell growth assay) PMID:37787768
- met3: met3delta (deletion, cell growth assay) PMID:37787768
- met6 (homoserine O-acetyltransferase Met6): met6delta (deletion, cell growth assay) PMID:37787768
- meu13: meu13delta (deletion, cell growth assay) PMID:37787768
- meu31: meu31delta (deletion, cell growth assay) PMID:37787768
- meu6: meu6delta (deletion, cell growth assay) PMID:37787768
- meu7: meu7delta (deletion, cell growth assay) PMID:37787768
- mex67: mex67delta (deletion, cell growth assay) PMID:37787768
- mfc1: mfc1delta (deletion, cell growth assay) PMID:37787768
- mfr1: mfr1delta (deletion, cell growth assay) PMID:37787768
- mfs3: mfs3delta (deletion, cell growth assay) PMID:37787768
- mgr2: mgr2delta (deletion, cell growth assay) PMID:37787768
- mhf1: mhf1delta (deletion, cell growth assay) PMID:37787768
- mic10: mic10delta (deletion, cell growth assay) PMID:37787768
- mic19: mic19delta (deletion, cell growth assay) PMID:37787768
- mic60: mic60delta (deletion, cell growth assay) PMID:37787768
- mit1: mit1delta (deletion, cell growth assay) PMID:37787768
- mix23: mix23delta (deletion, cell growth assay) PMID:37787768
- mkh1: mkh1delta (deletion, cell growth assay) PMID:37787768
- mkt1: mkt1delta (deletion, cell growth assay) PMID:37787768
- mlg1: mlg1delta (deletion, cell growth assay) PMID:37787768
- mlh1: mlh1delta (deletion, cell growth assay) PMID:37787768
- mmb1: mmb1delta (deletion, cell growth assay) PMID:37787768
- mmp1: mmp1delta (deletion, cell growth assay) PMID:37787768
- mmp2: mmp2delta (deletion, cell growth assay) PMID:37787768
- mmt1: mmt1delta (deletion, cell growth assay) PMID:37787768
- mni1: mni1delta (deletion, cell growth assay) PMID:37787768
- mns1: mns1delta (deletion, cell growth assay) PMID:37787768
- mod21: mod21delta (deletion, cell growth assay) PMID:37787768
- mpf2: mpf2delta (deletion, cell growth assay) PMID:37787768
- mpg2: mpg2delta (deletion, cell growth assay) PMID:37787768
- mpr1: mpr1delta (deletion, cell growth assay) PMID:37787768
- mrh5: mrh5delta (deletion, cell growth assay) PMID:37787768
- mrpl39: mrpl39delta (deletion, cell growth assay) PMID:37787768
- mrx21 (coenzyme A/ diphosphate transporter): mrx21delta (deletion, cell growth assay) PMID:37787768
- mta1: mta1delta (deletion, cell growth assay) PMID:37787768
- mtf2 (translation protein): mtf2delta (deletion, cell growth assay) PMID:37787768
- mtg1: mtg1delta (deletion, cell growth assay) PMID:37787768
- mto1: mto1delta (deletion, cell growth assay) PMID:37787768
- mtq1: mtq1delta (deletion, cell growth assay) PMID:37787768
- mud1: mud1delta (deletion, cell growth assay) PMID:37787768
- mug105: mug105delta (deletion, cell growth assay) PMID:37787768
- mug114: mug114delta (deletion, cell growth assay) PMID:37787768
- mug143: mug143delta (deletion, cell growth assay) PMID:37787768
- mug150: mug150delta (deletion, cell growth assay) PMID:37787768
- mug151: mug151delta (deletion, cell growth assay) PMID:37787768
- mug153: mug153delta (deletion, cell growth assay) PMID:37787768
- mug161: mug161delta (deletion, cell growth assay) PMID:37787768
- mug165: mug165delta (deletion, cell growth assay) PMID:37787768
- mug178: mug178delta (deletion, cell growth assay) PMID:37787768
- mug45: mug45delta (deletion, cell growth assay) PMID:37787768
- mug58 (glycerate kinase): mug58delta (deletion, cell growth assay) PMID:37787768
- mug62: mug62delta (deletion, cell growth assay) PMID:37787768
- mug70: mug70delta (deletion, cell growth assay) PMID:37787768
- mug72: mug72delta (deletion, cell growth assay) PMID:37787768
- mug96: mug96delta (deletion, cell growth assay) PMID:37787768
- muk1: muk1delta (deletion, cell growth assay) PMID:37787768
- mus7: mus7delta (deletion, cell growth assay) PMID:37787768
- mxr1: mxr1delta (deletion, cell growth assay) PMID:37787768
- mxr2: mxr2+ (wild_type, Overexpression, cell growth assay) PMID:23456650; mxr2+ (wild_type, Overexpression, cell growth assay) PMID:24879348
- myh1: myh1delta (deletion, cell growth assay) PMID:37787768
- naa20 (NatB N-acetyltransferase complex catalytic subunit Naa20): naa20delta (deletion, cell growth assay) PMID:37787768
- naa30: naa30delta (deletion, cell growth assay) PMID:37787768
- naa35: naa35delta (deletion, cell growth assay) PMID:37787768
- naa38: naa38delta (deletion, cell growth assay) PMID:37787768
- naa40: naa40delta (deletion, cell growth assay) PMID:37787768
- nab2: nab2delta (deletion, cell growth assay) PMID:37787768
- nas6 (gankyrin): nas6delta (deletion, cell growth assay) PMID:37787768
- nat10: nat10delta (deletion, cell growth assay) PMID:37787768
- nca2: nca2delta (deletion, cell growth assay) PMID:37787768
- ncs1: ncs1delta (deletion, cell growth assay) PMID:37787768
- nde1: nde1delta (deletion, cell growth assay) PMID:37787768
- ndk1: ndk1delta (deletion, cell growth assay) PMID:37787768
- nep2: nep2delta (deletion, cell growth assay) PMID:37787768
- new14: new14delta (deletion, cell growth assay) PMID:37787768
- new20: new20delta (deletion, cell growth assay) PMID:37787768
- ngg1: ngg1delta (deletion, cell growth assay) PMID:37787768
- nhm1: nhm1delta (deletion, cell growth assay) PMID:37787768
- nhp6: nhp6delta (deletion, cell growth assay) PMID:37787768
- noc12: noc12delta (deletion, cell growth assay) PMID:37787768
- nop52: nop52delta (deletion, cell growth assay) PMID:37787768
- not2: not2delta (deletion, cell growth assay) PMID:37787768
- not3: not3delta (deletion, cell growth assay) PMID:37787768
- nrl1: nrl1delta (deletion, cell growth assay) PMID:37787768
- nrm1: nrm1delta (deletion, cell growth assay) PMID:37787768
- nro1: nro1delta (deletion, cell growth assay) PMID:37787768
- nsk1: nsk1delta (deletion, cell growth assay) PMID:37787768
- nst1: nst1delta (deletion, cell growth assay) PMID:37787768
- nts1: nts1delta (deletion, cell growth assay) PMID:37787768
- nud3 (nuclear movement protein nudc): nud3delta (deletion, cell growth assay) PMID:37787768
- nup132: nup132delta (deletion, cell growth assay) PMID:37787768
- nup184 (nucleoporin Nup184): nup184delta (deletion, cell growth assay) PMID:37787768
- nup37: nup37delta (deletion, cell growth assay) PMID:37787768
- nup40: nup40delta (deletion, cell growth assay) PMID:37787768
- nup60 (nucleoporin Nup60): nup60delta (deletion, cell growth assay) PMID:37787768
- nup61: nup61delta (deletion, cell growth assay) PMID:37787768
- ogm4: ogm4delta (deletion, cell growth assay) PMID:37787768
- opy1: opy1delta (deletion, cell growth assay) PMID:37787768
- osh3: osh3delta (deletion, cell growth assay) PMID:37787768
- osm1: osm1delta (deletion, cell growth assay) PMID:37787768
- otg2: otg2delta (deletion, cell growth assay) PMID:37787768
- otu1: otu1delta (deletion, cell growth assay) PMID:37787768
- oxa101: oxa101delta (deletion, cell growth assay) PMID:37787768
- oxr1: oxr1delta (deletion, cell growth assay) PMID:37787768
- oxs1 (oxidative stress transcription coactivator/ribosome recycling protein Oxs1): oxs1+ (wild_type, Overexpression, cell growth assay) PMID:27664222; oxs1delta (deletion, cell growth assay) PMID:37787768
- pab1: pab1delta (deletion, cell growth assay) PMID:37787768
- pab2: pab2delta (deletion, cell growth assay) PMID:37787768
- pabp: pabpdelta (deletion, cell growth assay) PMID:37787768
- pac2: pac2delta (deletion, cell growth assay) PMID:37787768
- pac3: pac3delta (deletion, cell growth assay) PMID:37787768
- pac4: pac4delta (deletion, cell growth assay) PMID:37787768
- paf1: paf1delta (deletion, cell growth assay) PMID:37787768
- pby1: pby1delta (deletion, cell growth assay) PMID:37787768
- pca1: pca1+ (wild_type, Overexpression, cell growth assay) PMID:17898859
- pcf1: pcf1delta (deletion, cell growth assay) PMID:37787768
- pcf3: pcf3delta (deletion, cell growth assay) PMID:37787768
- pck2: pck2delta (deletion, cell growth assay) PMID:37787768
- pcr1: pcr1delta (deletion, cell growth assay) PMID:37787768
- pcy1: pcy1delta (deletion, cell growth assay) PMID:37787768
- pdc1 (protein pdc1): pdc1delta (deletion, cell growth assay) PMID:37787768
- pdi3: pdi3+ (wild_type, Overexpression, cell growth assay) PMID:20204527
- pdi4: pdi4delta (deletion, cell growth assay) PMID:37787768
- pdp1 (PWWP domain protein Pdp1): pdp1delta (deletion, cell growth assay) PMID:37787768
- pds5: pds5delta (deletion, cell growth assay) PMID:37787768
- pdx1: pdx1delta (deletion, cell growth assay) PMID:37787768
- pek1: pek1delta (deletion, cell growth assay) PMID:37787768
- pet1: pet1delta (deletion, cell growth assay) PMID:37787768
- pfd1: pfd1delta (deletion, cell growth assay) PMID:37787768
- pfd2: pfd2delta (deletion, cell growth assay) PMID:37787768
- pfd3: pfd3delta (deletion, cell growth assay) PMID:37787768
- pfd4: pfd4delta (deletion, cell growth assay) PMID:37787768
- pfd6 (prefoldin subunit 6): pfd6delta (deletion, cell growth assay) PMID:37787768
- pfk1: pfk1delta (deletion, cell growth assay) PMID:37787768
- pfl4: pfl4delta (deletion, cell growth assay) PMID:37787768
- pfl7: pfl7delta (deletion, cell growth assay) PMID:37787768
- pgm2 (phosphoglucomutase): pgm2delta (deletion, cell growth assay) PMID:37787768
- pgp1: pgp1delta (deletion, cell growth assay) PMID:37787768
- phb1: phb1delta (deletion, cell growth assay) PMID:37787768
- phb2: phb2delta (deletion, cell growth assay) PMID:37787768
- pho2: pho2delta (deletion, cell growth assay) PMID:37787768
- pho7: pho7delta (deletion, cell growth assay) PMID:37787768
- pho8: pho8delta (deletion, cell growth assay) PMID:37787768
- pho842: pho842delta (deletion, cell growth assay) PMID:37787768
- php2: php2delta (deletion, cell growth assay) PMID:37787768
- phx1: phx1delta (deletion, cell growth assay) PMID:34984977
- pin1: pin1delta (deletion, cell growth assay) PMID:37787768
- pit1: pit1delta (deletion, cell growth assay) PMID:37787768
- pka1: pka1delta (deletion, cell growth assay) PMID:37787768
- plb1: plb1delta (deletion, cell growth assay) PMID:37787768
- plb5: plb5delta (deletion, cell growth assay) PMID:37787768
- plh1: plh1delta (deletion, cell growth assay) PMID:37787768
- pmc1: pmc1delta (deletion, cell growth assay) PMID:37787768
- pmk1: pmk1delta (deletion, cell growth assay) PMID:37787768
- pms1: pms1delta (deletion, cell growth assay) PMID:37787768
- png3: png3delta (deletion, cell growth assay) PMID:37787768
- pnk1: pnk1delta (deletion, cell growth assay) PMID:37787768
- pnu1: pnu1delta (deletion, cell growth assay) PMID:37787768
- pof11: pof11delta (deletion, cell growth assay) PMID:37787768
- pof3: pof3delta (deletion, cell growth assay) PMID:37787768
- pof5: pof5delta (deletion, cell growth assay) PMID:37787768
- pof8: pof8delta (deletion, cell growth assay) PMID:37787768
- pof9: pof9delta (deletion, cell growth assay) PMID:37787768
- pom2: pom2delta (deletion, cell growth assay) PMID:37787768
- pph3: pph3delta (deletion, cell growth assay) PMID:37787768
- ppk15 (serine/threonine protein kinase Ppk15): ppk15delta (deletion, cell growth assay) PMID:37787768
- ppk25: ppk25delta (deletion, cell growth assay) PMID:37787768
- ppk6: ppk6delta (deletion, cell growth assay) PMID:37787768
- ppr6: ppr6delta (deletion, cell growth assay) PMID:37787768
- pro1: pro1delta (deletion, cell growth assay) PMID:37787768
- prp17: prp17delta (deletion, cell growth assay) PMID:37787768
- prt2: prt2delta (deletion, cell growth assay) PMID:37787768
- psk1: psk1delta (deletion, cell growth assay) PMID:37787768
- psl1: psl1delta (deletion, cell growth assay) PMID:37787768
- psr1: psr1delta (deletion, cell growth assay) PMID:37787768
- ptc2: ptc2delta (deletion, cell growth assay) PMID:37787768
- pth1: pth1delta (deletion, cell growth assay) PMID:37787768
- pth2: pth2delta (deletion, cell growth assay) PMID:37787768
- pth4: pth4delta (deletion, cell growth assay) PMID:37787768
- ptp4: ptp4delta (deletion, cell growth assay) PMID:37787768
- ptr2: ptr2delta (deletion, cell growth assay) PMID:37787768
- pub1: pub1delta (deletion, cell growth assay) PMID:37787768
- pub2: pub2delta (deletion, cell growth assay) PMID:37787768
- puf1: puf1delta (deletion, cell growth assay) PMID:37787768
- puf6: puf6delta (deletion, cell growth assay) PMID:37787768
- pus1: pus1delta (deletion, cell growth assay) PMID:37787768
- pus4 (tRNA pseudouridine synthase): pus4delta (deletion, cell growth assay) PMID:37787768
- pus7: pus7delta (deletion, cell growth assay) PMID:37787768
- pus9: pus9delta (deletion, cell growth assay) PMID:37787768
- put2: put2delta (deletion, cell growth assay) PMID:37787768
- pvg2: pvg2delta (deletion, cell growth assay) PMID:37787768
- pvg5: pvg5delta (deletion, cell growth assay) PMID:37787768
- pwi1: pwi1delta (deletion, cell growth assay) PMID:37787768
- pxr1: pxr1delta (deletion, cell growth assay) PMID:37787768
- pyp1: pyp1delta (deletion, cell growth assay) PMID:37787768
- rad16 (DNA repair endonuclease XPF): rad16delta (deletion, cell growth assay) PMID:37787768
- rad2 (FEN-1 endonuclease Rad2): rad2delta (deletion, cell growth assay) PMID:37787768
- rad24: rad24delta (deletion, cell growth assay) PMID:37787768
- rad25: rad25delta (deletion, cell growth assay) PMID:37787768
- rad26: rad26delta (deletion, cell growth assay) PMID:37787768
- rad50: rad50delta (deletion, cell growth assay) PMID:37787768
- rad52: rad52delta (deletion, cell growth assay) PMID:37787768
- rad55 (DNA recombination mediator, RecA family ATPase Rad55/Rhp55): rad55delta (deletion, cell growth assay) PMID:37787768
- rad8: rad8delta (deletion, cell growth assay) PMID:37787768
- rbd1: rbd1delta (deletion, cell growth assay) PMID:37787768
- rbd2: rbd2delta (deletion, cell growth assay) PMID:37787768
- rdh54: rdh54delta (deletion, cell growth assay) PMID:37787768
- rdl1: rdl1delta (deletion, cell growth assay) PMID:37787768
- rds1: rds1delta (deletion, cell growth assay) PMID:37787768
- reb1 (RNA polymerase I transcription termination factor/ RNA polymerase II transcription factor Reb1): reb1delta (deletion, cell growth assay) PMID:37787768
- rec12: rec12delta (deletion, cell growth assay) PMID:37787768
- rec14 (Ski complex WD repeat subunit Ski8): rec14delta (deletion, cell growth assay) PMID:37787768
- rec24: rec24delta (deletion, cell growth assay) PMID:37787768
- rei1: rei1delta (deletion, cell growth assay) PMID:37787768
- rev1: rev1delta (deletion, cell growth assay) PMID:37787768
- rex3: rex3delta (deletion, cell growth assay) PMID:37787768
- rga4: rga4delta (deletion, cell growth assay) PMID:37787768
- rga8: rga8delta (deletion, cell growth assay) PMID:37787768
- rhn1: rhn1delta (deletion, cell growth assay) PMID:37787768
- rhs1: rhs1delta (deletion, cell growth assay) PMID:37787768
- rit1: rit1delta (deletion, cell growth assay) PMID:37787768
- rkr1: rkr1delta (deletion, cell growth assay) PMID:37787768
- rmn1: rmn1delta (deletion, cell growth assay) PMID:37787768
- rmr1: rmr1delta (deletion, cell growth assay) PMID:37787768
- rmt2: rmt2delta (deletion, cell growth assay) PMID:37787768
- rnh202: rnh202delta (deletion, cell growth assay) PMID:37787768
- rpa12: rpa12delta (deletion, cell growth assay) PMID:37787768
- rpa34: rpa34delta (deletion, cell growth assay) PMID:37787768
- rpb9: rpb9delta (deletion, cell growth assay) PMID:37787768
- rpl1002 (60S ribosomal protein L10): rpl1002delta (deletion, cell growth assay) PMID:37787768
- rpl1602: rpl1602delta (deletion, cell growth assay) PMID:37787768
- rpl2301: rpl2301delta (deletion, cell growth assay) PMID:37787768
- rpl2401: rpl2401delta (deletion, cell growth assay) PMID:37787768
- rpl2402: rpl2402delta (deletion, cell growth assay) PMID:37787768
- rpl2801: rpl2801delta (deletion, cell growth assay) PMID:37787768
- rpl29: rpl29delta (deletion, cell growth assay) PMID:37787768
- rpl39: rpl39delta (deletion, cell growth assay) PMID:37787768
- rpl4102: rpl4102delta (deletion, cell growth assay) PMID:37787768
- rpl4301: rpl4301delta (deletion, cell growth assay) PMID:37787768
- rpl44: rpl44delta (deletion, cell growth assay) PMID:37787768
- rpl502: rpl502delta (deletion, cell growth assay) PMID:37787768
- rpl6: rpl6delta (deletion, cell growth assay) PMID:37787768
- rpn10: rpn10delta (deletion, cell growth assay) PMID:37787768
- rps001: rps001delta (deletion, cell growth assay) PMID:37787768
- rps002: rps002delta (deletion, cell growth assay) PMID:37787768
- rps1002: rps1002delta (deletion, cell growth assay) PMID:37787768
- rps101: rps101delta (deletion, cell growth assay) PMID:37787768
- rps1102: rps1102delta (deletion, cell growth assay) PMID:37787768
- rps1201: rps1201delta (deletion, cell growth assay) PMID:37787768
- rps1401 (40S ribosomal protein uS11): rps1401delta (deletion, cell growth assay) PMID:37787768
- rps1402: rps1402delta (deletion, cell growth assay) PMID:37787768
- rps1501: rps1501delta (deletion, cell growth assay) PMID:37787768
- rps1502: rps1502delta (deletion, cell growth assay) PMID:37787768
- rps1602 (40S ribosomal protein uS9): rps1602delta (deletion, cell growth assay) PMID:37787768
- rps1701: rps1701delta (deletion, cell growth assay) PMID:37787768
- rps1702: rps1702delta (deletion, cell growth assay) PMID:37787768
- rps1801: rps1801delta (deletion, cell growth assay) PMID:37787768
- rps1902: rps1902delta (deletion, cell growth assay) PMID:37787768
- rps2201: rps2201delta (deletion, cell growth assay) PMID:37787768
- rps2202: rps2202delta (deletion, cell growth assay) PMID:37787768
- rps23: rps23delta (deletion, cell growth assay) PMID:37787768
- rps2401: rps2401delta (deletion, cell growth assay) PMID:37787768
- rps2502: rps2502delta (deletion, cell growth assay) PMID:37787768
- rps2601: rps2601delta (deletion, cell growth assay) PMID:37787768
- rps2801: rps2801delta (deletion, cell growth assay) PMID:37787768
- rps2802: rps2802delta (deletion, cell growth assay) PMID:37787768
- rps3001: rps3001delta (deletion, cell growth assay) PMID:37787768
- rps3002: rps3002delta (deletion, cell growth assay) PMID:37787768
- rps401: rps401delta (deletion, cell growth assay) PMID:37787768
- rps402: rps402delta (deletion, cell growth assay) PMID:37787768
- rps403: rps403delta (deletion, cell growth assay) PMID:37787768
- rps502: rps502delta (deletion, cell growth assay) PMID:37787768
- rps602: rps602delta (deletion, cell growth assay) PMID:37787768
- rqc1: rqc1delta (deletion, cell growth assay) PMID:37787768
- rqt2: rqt2delta (deletion, cell growth assay) PMID:37787768
- rrf1: rrf1delta (deletion, cell growth assay) PMID:37787768
- rrp8: rrp8delta (deletion, cell growth assay) PMID:37787768
- rsc58: rsc58delta (deletion, cell growth assay) PMID:37787768
- rsn1: rsn1delta (deletion, cell growth assay) PMID:37787768
- rtf2: rtf2delta (deletion, cell growth assay) PMID:37787768
- rti1: rti1delta (deletion, cell growth assay) PMID:37787768
- rtt106: rtt106delta (deletion, cell growth assay) PMID:37787768
- ryh1: ryh1delta (deletion, cell growth assay) PMID:37787768
- saf1: saf1delta (deletion, cell growth assay) PMID:37787768
- saf4: saf4delta (deletion, cell growth assay) PMID:37787768
- san1: san1delta (deletion, cell growth assay) PMID:37787768
- sap14: sap14delta (deletion, cell growth assay) PMID:37787768
- scd2: scd2delta (deletion, cell growth assay) PMID:37787768
- sck2: sck2delta (deletion, cell growth assay) PMID:34984977; sck2delta (deletion, cell growth assay) PMID:37787768
- scp1: scp1delta (deletion, cell growth assay) PMID:37787768
- sdh1: sdh1delta (deletion, cell growth assay) PMID:37787768
- sdh2: sdh2delta (deletion, cell growth assay) PMID:37787768
- sdh3 (succinate dehydrogenase cytochrome B subunit): sdh3delta (deletion, cell growth assay) PMID:37787768
- sdh6: sdh6delta (deletion, cell growth assay) PMID:37787768
- sdh8: sdh8delta (deletion, cell growth assay) PMID:37787768
- sds23: sds23delta (deletion, cell growth assay) PMID:37787768
- sdu1: sdu1delta (deletion, cell growth assay) PMID:37787768
- sec28: sec28delta (deletion, cell growth assay) PMID:37787768
- sec6102: ssh1delta (deletion, cell growth assay) PMID:37787768
- sec74: sec74delta (deletion, cell growth assay) PMID:37787768
- ser1: ser1delta (deletion, cell growth assay) PMID:37787768
- set10: set10delta (deletion, cell growth assay) PMID:37787768
- set6: set6delta (deletion, cell growth assay) PMID:37787768
- sey1: sey1delta (deletion, cell growth assay) PMID:37787768
- sgf11: sgf11delta (deletion, cell growth assay) PMID:37787768
- sgf73: sgf73delta (deletion, cell growth assay) PMID:37787768
- sgo2: sgo2delta (deletion, cell growth assay) PMID:37787768
- sgp1: sgp1delta (deletion, cell growth assay) PMID:37787768
- sgt2: sgt2delta (deletion, cell growth assay) PMID:37787768
- shy1: shy1delta (deletion, cell growth assay) PMID:37787768
- sil1: sil1delta (deletion, cell growth assay) PMID:37787768
- sim3: sim3delta (deletion, cell growth assay) PMID:37787768
- sin1: sin1delta (deletion, cell growth assay) PMID:37787768
- ski2: ski2delta (deletion, cell growth assay) PMID:37787768
- ski3: ski3delta (deletion, cell growth assay) PMID:37787768
- sla1: sla1delta (deletion, cell growth assay) PMID:37787768
- slc1: slc1delta (deletion, cell growth assay) PMID:37787768
- slm9: slm9delta (deletion, cell growth assay) PMID:37787768
- slx9: slx9delta (deletion, cell growth assay) PMID:37787768
- smp1: smp1delta (deletion, cell growth assay) PMID:37787768
- snd1 (tudor domain and nuclease, Snd1): snd1delta (deletion, cell growth assay) PMID:37787768
- snd301: snd301delta (deletion, cell growth assay) PMID:37787768
- snu23: snu23delta (deletion, cell growth assay) PMID:37787768

Phenotype: resistance to cadmium
An increased chemical resistance phenotype observed in the vegetative growth phase of the life cycle in which cells grow in the presence of a higher concentration of cadmium ions than normal.
Identifier: FYPO:0000763
Synonyms: resistance to cadmium during vegetative growth; resistance to cadmium ion; resistance to cadmium ions; resistant to cadmium
Parent terms: is a increased resistance to chemical during vegetative growth
